Organism: Homo sapiens
Source: DisGeNET, all sources
Class: Disease or Syndrome

Score 0.1 to 0.3 (1):
SERPINA5

Score below 0.1, mostly text-mined (32):
CRP, PCYT1A, TNF, CERNA3, ALB, ABCD1, ALDH2, ANG, ANGPT2, APEX1, BTK, VPS51, CAD, CKM, DLD, IL6, ITGB2, LAD1, RPSA, LCN2, LPA, LRP1, PTPRA, SPP1, SULT1E1,
HAP1, CARTPT, MVP, CCS, PADI4, P2RY12, DHX40

Disease: Chronic Total Occlusion Vessel
UMLS: C3275069
